Organism: Homo sapiens
Source: miEAA, miRTarBase mature

microRNAs (9):
- hsa-miR-1226-5p
- hsa-miR-1268a
- hsa-miR-1268b
- hsa-miR-3616-3p
- hsa-miR-3937
- hsa-miR-4511
- hsa-miR-4710
- hsa-miR-4721
- hsa-miR-542-3p

microRNA set: CACNA1H
